# spermatogenic failure 29

Organism: Rattus norvegicus
Source: Alliance of Genome Resources disease annotations
Evidence codes: IEA electronic annotation

A spermatogenic failure characterized by nonobstructive azoospermia or oligozoospermia, immotile sperm, and sperm acrosome and head-neck junction abnormalities that has material basis in homozygous or compound geterozygous mutation in the SPINK2 gene on chromosome 4q12.

Associated genes (1):
- Spink2 (serine peptidase inhibitor, Kazal type 2): implicated via orthology, IEA based on SPINK2 (Hsa)

Identifier: DOID:0111930
Synonyms: SPGF29
Parent terms: is a autosomal recessive disease; is a spermatogenic failure
